Structure: gonad
Species: Danio rerio
Database: Alliance of Genome Resources curated wild-type expression
Description: The part of the reproductive system that produces and releases eggs (ovary) or sperm (testis).
Identifier: ZFA:0000413
Synonyms: gonads
Parent terms: is a anatomical entity; is a cavitated compound organ; part of reproductive system; part of pleuroperitoneal region
Child terms with annotated genes: ovary (1345); testis (1215); oogonia (6); gamete (1)
Aspect: zebrafish anatomy
Further genes annotated only to more specific terms: 1606

Genes expressed here (123):
- galr2a (galanin receptor 2a): (Adult, RT-PCR) PMID:35293264
- hif1ab (hypoxia inducible factor 1 subunit alpha b): (Adult, RT-PCR) PMID:24613281
- pkd2 (polycystic kidney disease 2): (Adult, RNA in situ) PMID:16943304
- cyp3c4 (cytochrome P450, family 3, subfamily C, polypeptide 4): (Adult, RT-PCR) PMID:25073111
- pacsin1b (protein kinase C and casein kinase substrate in neurons 1b): (Adult, RT-PCR) PMID:35616009
- pcsk9 (proprotein convertase subtilisin/kexin type 9): (Adult, RT-PCR) PMID:24178295
- itln3 (intelectin 3): (Adult, RT-PCR) PMID:19100836
- orai1a (ORAI calcium release-activated calcium modulator 1a): (Adult, RT-PCR) PMID:30889933
- cyp19a1a (cytochrome P450 family 19 subfamily A member 1a): (Larval:Days 21-29, RT-PCR) PMID:28203731; (Larval:Days 21-29, RNA in situ) PMID:20553901; 6 more
- hsd20b2 (hydroxysteroid (20-beta) dehydrogenase 2): (Adult, RT-PCR) PMID:22061621
- slc47a4 (solute carrier family 47 member 4): (Adult, RT-PCR) PMID:27357367
- epas1b (endothelial PAS domain protein 1b): (Adult, RT-PCR) PMID:24613281
- slc47a3 (solute carrier family 47 member 3): (Adult, RT-PCR) PMID:27357367
- stim2a (tromal interaction molecule 2a): (Adult, RT-PCR) PMID:30889933
- mpeg1.1 (macrophage expressed 1, tandem duplicate 1): (Juvenile:Days 30-44, RT-PCR) PMID:33309050
- gsta3 (glutathione S-transferase, alpha 3): (Adult, mass spec) PMID:29361160
- plaub (plasminogen activator, urokinase b): (Adult, RT-PCR) PMID:22733817
- stim2b (stromal interaction molecule 2b): (Adult, RT-PCR) PMID:30889933
- pycard (PYD and CARD domain containing): (Adult, RT-PCR) PMID:39916610
- defbl3 (defensin, beta-like 3): (Adult, RT-PCR) PMID:16540171
- asip1 (agouti signaling protein 1): (Adult, RT-PCR) PMID:25469713
- zp3 (zona pellucida glycoprotein 3): (Juvenile:Days 30-44, RT-PCR) PMID:33524105; (Larval:Days 21-29, RT-PCR) PMID:25257909
- letm1 (leucine zipper and EF-hand containing transmembrane protein 1): (Adult, RT-PCR) PMID:35697381
- cyp11c1 (cytochrome P450, family 11, subfamily C, polypeptide 1): (Juvenile:Days 30-44, RT-PCR) PMID:31533925; (Juvenile:Days 45-89, RT-PCR) PMID:31533925
- gstm.3 (glutathione S-transferase mu tandem duplicate 3): (Adult, mass spec) PMID:29361160
- foxl2a (forkhead box L2a): (Juvenile:Days 30-44, RT-PCR) PMID:28203731
- gstt1a (glutathione S-transferase theta 1a): (Adult, mass spec) PMID:29361160
- cyp3c2 (cytochrome P450, family 3, subfamily c, polypeptide 2): (Adult, RT-PCR) PMID:25073111
- fer1l6 (fer-1 like family member 6): (Adult, RT-PCR) PMID:30516436
- cd209 (CD209 molecule): (Adult, western) PMID:19890038
- gdf9 (growth differentiation factor 9): (Larval:Days 21-29, RT-PCR) PMID:28203731
- trim25 (tripartite motif containing 25): (Adult, RT-PCR) PMID:42103230
- hif1al (hypoxia inducible factor 1 subunit alpha, like): (Adult, RT-PCR) PMID:24613281
- pacsin1a (protein kinase C and casein kinase substrate in neurons 1a): (Adult, RT-PCR) PMID:35616009
- furinb (furin, paired basic amino acid cleaving enzyme b): (Adult, RT-PCR) PMID:24178295
- pcsk5b (proprotein convertase subtilisin/kexin type 5b): (Adult, RT-PCR) PMID:24178295
- si:ch211-51c14.1 (si:ch211-51c14.1): (Adult, RT-PCR) PMID:35616009
- gsto1 (glutathione S-transferase omega 1): (Adult, mass spec) PMID:29361160
- slc47a5 (solute carrier family 47 member 5): (Adult, RT-PCR) PMID:27357367
- pcsk7 (proprotein convertase subtilisin/kexin type 7): (Adult, RT-PCR) PMID:24178295
- stim1a (stromal interaction molecule 1a): (Adult, RT-PCR) PMID:30889933
- ifng1r (interferon gamma related): (Juvenile:Days 30-44, RT-PCR) PMID:33309050
- pou5f3 (POU domain, class 5, transcription factor 3): (Larval:Days 21-29, RT-PCR) PMID:25257909; (Juvenile:Days 30-44, RT-PCR) PMID:33524105
- galr2b (galanin receptor 2b): (Adult, RT-PCR) PMID:35293264
- ercc2 (ERCC excision repair 2, TFIIH core complex helicase subunit): (Adult, RT-PCR) PMID:22187342
- mbtps1 (membrane-bound transcription factor peptidase, site 1): (Adult, RT-PCR) PMID:24178295
- tmem43 (transmembrane protein 43): (Adult, RT-PCR) PMID:36076925
- orai2 (ORAI calcium release-activated calcium modulator 2): (Adult, RT-PCR) PMID:30889933
- tdrd12 (tudor domain containing 12): (Juvenile:Days 30-44, RT-PCR) PMID:33524105; (Adult, RT-PCR) PMID:28590408
- rpl13a (ribosomal protein L13a): (Adult, RT-PCR) PMID:20349143
- gsdf (gonadal somatic cell derived factor): (Juvenile:Days 30-44, RNA in situ) PMID:28856758
- dazl (deleted in azoospermia like): (Larval:Days 21-29, RT-PCR) PMID:25257909; (Juvenile:Days 30-44, RT-PCR) PMID:33524105
- zar1 (zygote arrest 1): (Larval:Days 21-29, western) PMID:27913641
- npc2.1 (NPC intracellular cholesterol transporter 2, tandem duplicate 1): (Adult, RT-PCR) PMID:33986646
- slc47a2.1 (solute carrier family 47 member 2, tandem duplicate 1): (Adult, RT-PCR) PMID:27357367
- ddx4 (DEAD-box helicase 4): (Larval:Days 21-29, RT-PCR) PMID:28590408; (Larval:Days 21-29, RT-PCR) PMID:25257909; 9 more
- eif2ak2 (eukaryotic translation initiation factor 2-alpha kinase 2): (Adult, RT-PCR) PMID:18312693
- gsta.1 (glutathione S-transferase, alpha tandem duplicate 1): (Adult, mass spec) PMID:29361160
- avd (avidin): (Adult, RT-PCR) PMID:24204770
- amh (anti-Mullerian hormone): (Juvenile:Days 30-44, RT-PCR) PMID:28203731; (Juvenile:Days 30-44, RT-PCR) PMID:31533925; 5 more
- hif1al2 (hypoxia inducible factor 1 subunit alpha, like 2): (Adult, RT-PCR) PMID:24613281
- gsta.2 (glutathione S-transferase, alpha tandem duplicate 2): (Adult, mass spec) PMID:29361160
- itln1 (intelectin 1): (Adult, RT-PCR) PMID:19100836
- tesmin (testis expressed metallothionein like protein): (Adult, RT-PCR) PMID:35293264
- insl5b (insulin like 5b): (Adult, RT-PCR) PMID:19416157
- tfam (transcription factor A, mitochondrial): (Juvenile:Days 45-89, RT-PCR) PMID:34647195
- npc1 (Niemann-Pick disease, type C1): (Adult, RT-PCR) PMID:29897878
- nanos2 (nanos homolog 2): (Larval:Days 21-29, RT-PCR) PMID:25257909
- furina (furin, paired basic amino acid cleaving enzyme a): (Adult, RT-PCR) PMID:24178295
- star (steroidogenic acute regulatory protein): (Juvenile:Days 30-44, RT-PCR) PMID:28203731
- ar (androgen receptor): (Adult, RT-PCR) PMID:18590525
- cyp19a1b (cytochrome P450 family 19 subfamily A member 1b): (Adult, RT-PCR) PMID:18590525
- rspo1 (R-spondin 1): (Adult, RT-PCR) PMID:20349143
- defbl1 (defensin, beta-like 1): (Adult, RT-PCR) PMID:16540171
- nanos3 (nanos homolog 3): (Larval:Days 21-29, RT-PCR) PMID:25257909; (Juvenile:Days 30-44, RT-PCR) PMID:33524105
- piwil1 (piwi-like RNA-mediated gene silencing 1): (Juvenile:Days 30-44, RT-PCR) PMID:28590408; (Juvenile:Days 30-44, RT-PCR) PMID:33524105; 5 more
- tnfa (tumor necrosis factor a (TNF superfamily, member 2)): (Juvenile:Days 30-44, RT-PCR) PMID:33309050
- atp13a2 (ATPase cation transporting 13A2): (Adult, RT-PCR) PMID:32954262
- eomesa (eomesodermin homolog a): (Adult, RT-PCR) PMID:17194477
- plaua (plasminogen activator, urokinase a): (Adult, RT-PCR) PMID:22733817
- nqo1 (NAD(P)H dehydrogenase, quinone 1): (Adult, RT-PCR) PMID:32889095
- sox9b (SRY-box transcription factor 9b): (Juvenile:Days 30-44, RT-PCR) PMID:28203731
- herc56.3 (HECT and RLD domain containing E3 ubiquitin protein ligase 56.3): (Adult, RT-PCR) PMID:27357367
- cyp3c3 (cytochrome P450, family 3, subfamily c, polypeptide 3): (Adult, RT-PCR) PMID:25073111
- hsd17b12a (hydroxysteroid 17-beta dehydrogenase 12a): (Adult, RT-PCR) PMID:22061621
- sycp3 (synaptonemal complex protein 3): (Juvenile:Days 30-44, RT-PCR) PMID:31533925; (Juvenile:Days 30-44, RT-PCR) PMID:28590408; 4 more
- gstp1.2 (glutathione S-transferase pi 1.2): (Adult, mass spec) PMID:29361160
- gstp1.1 (glutathione S-transferase pi 1.1): (Adult, mass spec) PMID:29361160
- gstr (glutathione S-transferase rho): (Adult, mass spec) PMID:29361160
- pcsk2 (proprotein convertase subtilisin/kexin type 2): (Adult, RT-PCR) PMID:24178295
- hsd17b12b (hydroxysteroid 17-beta dehydrogenase 12b): (Adult, RT-PCR) PMID:22061621
- rln3a (relaxin 3a): (Adult, RT-PCR) PMID:19416157
- pacsin3 (protein kinase C and casein kinase substrate in neurons 3): (Adult, RT-PCR) PMID:35616009
- dnd1 (DND microRNA-mediated repression inhibitor 1): (Juvenile:Days 45-89, RT-PCR) PMID:31533925; (Larval:Days 21-29, RT-PCR) PMID:28590408; 2 more
- itln5: (Adult, RT-PCR) PMID:19100836
- pcsk1 (proprotein convertase subtilisin/kexin type 1): (Adult, RT-PCR) PMID:24178295
- itln6: (Adult, RT-PCR) PMID:19100836
- gstm.2 (glutathione S-transferase mu tandem duplicate 2): (Adult, mass spec) PMID:29361160
- kiss1rb (KISS1 receptor b): (Adult, RT-PCR) PMID:22499582
- gsto2 (glutathione S-transferase omega 2): (Adult, mass spec) PMID:29361160
- hif1aa (hypoxia inducible factor 1 subunit alpha a): (Adult, RT-PCR) PMID:24613281
- tor1 (torsin family 1): (Adult, RT-PCR) PMID:23028827
- fancl (FA complementation group L): (Larval:Days 21-29, RNA in situ) PMID:20661450
- stim1b (stromal interaction molecule 1b): (Adult, RT-PCR) PMID:30889933
- rbm46 (RNA binding motif protein 46): (Larval:Days 21-29, RNA in situ) PMID:33524105
- il6 (interleukin 6 (interferon, beta 2)): (Juvenile:Days 30-44, RT-PCR) PMID:33309050
- orai1b (ORAI calcium release-activated calcium modulator 1b): (Adult, RT-PCR) PMID:30889933
- gstz1 (glutathione S-transferase zeta 1): (Adult, mass spec) PMID:29361160
- cyp3c1 (cytochrome P450, family 3, subfamily c, polypeptide 1): (Adult, RT-PCR) PMID:25073111
- figla (folliculogenesis specific bHLH transcription factor): (Adult, RT-PCR) PMID:18590525
- pcsk5a (proprotein convertase subtilisin/kexin type 5a): (Adult, RT-PCR) PMID:24178295
- pgr (progesterone receptor): (Adult, RT-PCR) PMID:19741208
- epas1a (endothelial PAS domain protein 1a): (Adult, RT-PCR) PMID:24613281
- slc47a1 (solute carrier family 47 member 1): (Adult, RT-PCR) PMID:27357367
- tlr22 (toll-like receptor 22): (Adult, RT-PCR) PMID:22729906
- nr0b1 (nuclear receptor subfamily 0, group B, member 1): (Juvenile:Days 30-44, RT-PCR) PMID:28203731; (Juvenile:Days 30-44, RNA in situ) PMID:27267667
- lck (LCK proto-oncogene, Src family tyrosine kinase): (Juvenile:Days 30-44, RT-PCR) PMID:33309050
- ddx5 (DEAD-box helicase 5): (Juvenile:Days 30-44, RNA in situ) PMID:32873816
- dmrt1 (doublesex and mab-3 related transcription factor 1): (Juvenile:Days 30-44, RT-PCR) PMID:28203731; (Adult, RT-PCR) PMID:18590525
- pacsin2 (protein kinase C and casein kinase substrate in neurons 2): (Adult, RT-PCR) PMID:35616009
- pkz (protein kinase containing Z-DNA binding domains): (Adult, RT-PCR) PMID:18312693
- slco1d1 (solute carrier organic anion transporter family, member 1D1): (Adult, RT-PCR) PMID:24126916
- sox9a (SRY-box transcription factor 9a): (Adult, RT-PCR) PMID:18590525; (Juvenile:Days 45-89, RT-PCR) PMID:31533925; 2 more
